Organism: Rattus norvegicus
Source: SMPDB, Enrichment Map gene sets
Note: members projected from human orthologs

Genes (2):
Cyp3a73, Top2a

Pathway: Teniposide Metabolism Pathway
Identifier: SMP0000602
